# nephron tubule morphogenesis

Organism: Mus musculus
Source: Gene Ontology annotations
Aspect: biological process
Evidence codes: IMP mutant phenotype

The process in which the anatomical structures of a nephron tubule are generated and organized. A nephron tubule is an epithelial tube that is part of the nephron, the functional part of the kidney.

Genes annotated directly (1):
- Wnt9b (WNT family member 9B): acts upstream of or within, IMP PMID:19543268

Further genes annotated to more specific terms (79):
- Ctnnbip1 (catenin beta interacting protein 1)
- Ilk (integrin linked kinase)
- Lgr4 (leucine-rich repeat-containing G protein-coupled receptor 4)
- Hs2st1 (heparan sulfate 2-O-sulfotransferase 1)
- Commd5 (COMM domain containing 5)
- Bcl2 (B cell leukemia/lymphoma 2)
- Smad4 (SMAD family member 4)
- Mir216b (microRNA 216b)
- Ptch1 (patched 1)
- Lzts2 (leucine zipper, putative tumor suppressor 2)
- Hes1 (hes family bHLH transcription factor 1)
- Nog (noggin)
- Fgf2 (fibroblast growth factor 2)
- Sox8 (SRY (sex determining region Y)-box 8)
- Gpc3 (glypican 3)
- Mir217 (microRNA 217)
- Dchs2 (dachsous cadherin related 2)
- Fgf1 (fibroblast growth factor 1)
- Six1 (sine oculis-related homeobox 1)
- Pkd1 (polycystin 1, transient receptor potential channel interacting)
- Hes5 (hes family bHLH transcription factor 5)
- Sall1 (spalt like transcription factor 1)
- Grem1 (gremlin 1, DAN family BMP antagonist)
- Bmp2 (bone morphogenetic protein 2)
- Tmem59l (transmembrane protein 59-like)
- Dspp (dentin sialophosphoprotein)
- Fmn1 (formin 1)
- Greb1l (growth regulation by estrogen in breast cancer-like)
- Dchs1 (dachsous cadherin related 1)
- Bmp4 (bone morphogenetic protein 4)
- Pax8 (paired box 8)
- Wnk4 (WNK lysine deficient protein kinase 4)
- Myc (Myc proto-oncogene, bHLH transcription factor)
- Shh (sonic hedgehog signaling molecule)
- Wnt4 (WNT family member 4)
- Pbx1 (pre B cell leukemia homeobox 1)
- Hnf1b (HNF1 homeobox B)
- Agt (angiotensinogen)
- Hey1 (hairy/enhancer-of-split related with YRPW motif 1)
- Irx1 (Iroquois homeobox 1)
- Gdnf (glial cell line derived neurotrophic factor)
- Fgf8 (fibroblast growth factor 8)
- Cd44 (CD44 antigen)
- Tacstd2 (tumor-associated calcium signal transducer 2)
- Kif26b (kinesin family member 26B)
- Wt1 (WT1 transcription factor)
- Wnt11 (WNT family member 11)
- Pspn (persephin)
- Gata3 (GATA binding protein 3)
- Cited1 (Cbp/p300-interacting transactivator with Glu/Asp-rich carboxy-terminal domain 1)
- Hs3st3a1 (heparan sulfate (glucosamine) 3-O-sulfotransferase 3A1)
- Wnt6 (WNT family member 6)
- Fat4 (FAT atypical cadherin 4)
- Eya1 (EYA transcriptional coactivator and phosphatase 1)
- Pax2 (paired box 2)
- Ctns (cystinosis, nephropathic)
- Irx3 (Iroquois related homeobox 3)
- Osr1 (odd-skipped related transcription factor 1)
- Gzf1 (GDNF-inducible zinc finger protein 1)
- Mir216a (microRNA 216a)
- Irx2 (Iroquois homeobox 2)
- Ctnnb1 (catenin beta 1)
- Klhl3 (kelch-like 3)
- Tcf21 (transcription factor 21)
- Pkd2 (polycystin 2, transient receptor potential cation channel)
- Dlg1 (discs large MAGUK scaffold protein 1)
- Hs3st3b1 (heparan sulfate (glucosamine) 3-O-sulfotransferase 3B1)
- Adamts16 (ADAM metallopeptidase with thrombospondin type 1 motif 16)
- Npnt (nephronectin)
- Hoxd11 (homeobox D11)
- Wnt1 (WNT family member 1)
- Lama5 (laminin, alpha 5)
- Foxd1 (forkhead box D1)
- Lhx1 (LIM homeobox protein 1)
- Pgf (placental growth factor)
- Gli3 (GLI-Kruppel family member GLI3)
- Timeless (timeless circadian clock 1)
- Sox9 (SRY (sex determining region Y)-box 9)
- Hoxa11 (homeobox A11)

Identifier: GO:0072078
Parent terms: is a renal tubule morphogenesis; is a nephron epithelium morphogenesis; part of nephron tubule development
Child terms with annotated genes: nephron tubule formation (22); distal tubule morphogenesis (3); proximal tubule morphogenesis (2); mesonephric tubule morphogenesis (69); metanephric nephron tubule morphogenesis (8)
